PMC12211054-spectrum.00100-25-s0002.pdf-13-ZNF331_ZNF331
Homo sapiens, Harmonizome dataset Rummagene Transcription Factor Associations 2026

Study: PMC12211054
Set type: transcription factor
Association: gene-transcription factor associations from automated text-mining of biomedical literature
Measurement: association by text-mining

Genes (53):
ACP5, AFDN, ANGPT2, ANXA4, APOL2, APOM, BRMS1, BSG, BSPRY, CCDC112, CCR2, CD248, CHD1, CHID1, CLEC4G, COL28A1, COL5A2, CPS1, ENPP7, F2RL1, FBXO44, FKBP10, FLT4, FRYL, GALNT17,
GCHFR, GFRA2, GOT1, GRN, HAO2, IP6K3, IQGAP2, ITGAX, KRT222, LAMB3, MAD2L2, MAP1LC3A, MCM10, MPC1, NECTIN1, NES, PEG10, PGC, PKDCC, RALGAPA1, STRN3, SYNGR2, TIMP1, TMEM161B, TMEM233,
TMIGD3, TUBB4B, TXNDC5
